Organism: Homo sapiens
Source: DSigDB
Evidence: PubChem bioassay activity

Targets (3):
- CYP19A1 (cytochrome P450 family 19 subfamily A member 1): Potency 11.8832 uM
- ESR1 (estrogen receptor 1): Ratio Potency (uM) 3.79019 uM; Potency 4.2527 uM
- AR (androgen receptor): Potency 3.378 uM; Potency 4.2163 uM

Compound: Puromycin HCl
